positive regulation of cell differentiation
Canis lupus familiaris, Gene Ontology annotations

Any process that activates or increases the frequency, rate or extent of cell differentiation.

Identifier: GO:0045597
Synonyms: up regulation of cell differentiation; up-regulation of cell differentiation; upregulation of cell differentiation
Parent terms: is a regulation of cell differentiation; is a positive regulation of cellular process; is a positive regulation of developmental process
Regulates: positively regulates cell differentiation
Child terms with annotated genes: positive regulation of cell fate commitment (4); positive regulation of epithelial to mesenchymal transition (31); positive regulation of cell development (165); positive regulation of macrophage derived foam cell differentiation (11); positive regulation of epithelial cell differentiation (34); positive regulation of chondrocyte differentiation (8); positive regulation of fat cell differentiation (26); positive regulation of myeloid cell differentiation (51); positive regulation of myoblast differentiation (14); positive regulation of neuron differentiation (24); positive regulation of osteoblast differentiation (33); positive regulation of pigment cell differentiation (1); positive regulation of muscle cell differentiation (31); positive regulation of cardiac endothelial to mesenchymal transition (1); positive regulation of hematopoietic progenitor cell differentiation (2); positive regulation of endodermal cell differentiation (1); positive regulation of cardiocyte differentiation (9); positive regulation of mesodermal cell differentiation (2); positive regulation of metanephric DCT cell differentiation (1); positive regulation of stem cell differentiation (10); positive regulation of skeletal muscle cell differentiation (3); positive regulation of tendon cell differentiation (1); positive regulation of vasculogenesis (5)
Aspect: biological process
Further genes annotated only to more specific terms: 346
Evidence codes: IBA biological aspect of ancestor; IEA electronic annotation

Genes annotated directly: involved in, IEA (19):
AGER, BCL6, BMP2, BMP7, BMPR2, CCN2, CCN3, DLX1, FGFR1, GDPD5, GSK3B, ISL1, KDM1A, LRP5, MTOR, NOTCH2, PLA2G3, SERPINF2, WNT3

Genes annotated directly: involved in, IBA; IEA (5):
- CCN1 (cellular communication network factor 1)
- CCN4 (cellular communication network factor 4)
- CCN5 (cellular communication network factor 5)
- CCN6 (cellular communication network factor 6)
- PPP1R13L (protein phosphatase 1 regulatory subunit 13 like)
